Gene list: CYP26B1
Species: Homo sapiens
Database: Harmonizome dataset Pathway Commons Protein-Protein Interactions
Description: cytochrome P450, family 26, subfamily B, polypeptide 1. This gene encodes a member of the cytochrome P450 superfamily. The cytochrome P450 proteins are monooxygenases which catalyze many reactions involved in drug metabolism and synthesis of cholesterol, steroids and other lipids. The encoded protein is localized to the endoplasmic reticulum, and functions as a critical regulator of all-trans retinoic acid levels by the specific inactivation of all-trans retinoic acid to hydroxylated forms. Mutations in this gene are associated with radiohumeral fusions and other skeletal and craniofacial anomalies, and increased levels of the encoded protein are associated with atherosclerotic lesions. Alternative splicing results in multiple transcript variants. [provided by RefSeq, Apr 2013] (NCBI Entrez Gene Database, 56603)
Link: http://www.ncbi.nlm.nih.gov/gene/56603
Set type: interacting protein
Association: protein-protein associations from low-throughput or high-throughput protein-protein interaction data
Measurement: association by data aggregation

Genes (2):
- ELAVL1 (ELAV like RNA binding protein 1)
- NEDD4L (NEDD4 like E3 ubiquitin protein ligase)
